# regulation of protein localization to cell surface (GO:2000008)

Organism: Caenorhabditis elegans
Source: WormEnrichr library GO Biological Process AutoRIF
Set type: genes linked to the term through PubMed papers that mention both

Genes (34):
chdp-1 ced-7 gpb-1 hal-3 ten-1 ced-10 goa-1 lov-1 lin-10 ykt-6 pkc-3 unc-5 sel-12 cct-5 dbl-1 npp-8 unc-40 unc-51 unc-14 npp-19 unc-6 lem-2 alx-1 lig-4 ced-9
gpa-16 cct-7 ifb-2 daf-4 sma-6 gpr-1 wwp-1 lin-12 ric-8
